ovulation cycle process
Bos taurus, Gene Ontology annotations

A process involved in the sexual cycle seen in females, often with physiologic changes in the endometrium that recur at regular intervals during the reproductive years.

Identifier: GO:0022602
Parent terms: is a reproductive process; is a rhythmic process; part of ovulation cycle
Child terms with annotated genes: ovulation from ovarian follicle (1); ovarian follicle rupture (1); antral ovarian follicle growth (4); ovarian cumulus expansion (3); luteinization (4); follicle-stimulating hormone signaling pathway (2); progesterone secretion (1)
Aspect: biological process
Evidence codes: IBA biological aspect of ancestor

Genes annotated directly (1):
- LHCGR (luteinizing hormone/choriogonadotropin receptor): involved in, IBA

Further genes annotated to more specific terms (11):
STAT5A, INHBA, STAT5B, PTPRN, NRIP1, FSHB, NPPC, PTGS2, BMPR1B, LOC100126230, FSHR
